Organism: Saccharomyces cerevisiae
Source: YeastEnrichr library PPI Hubs BioGRID 2018
Set type: interaction partners of the named gene

Genes (65):
- UTP13 (U3 snoRNA-associated protein UTP13)
- CRM1 (exportin CRM1)
- RRP12 (mRNA-binding protein RRP12)
- ERB1 (ribosome biogenesis protein ERB1)
- NAB2 (mRNA-binding protein NAB2)
- NOP56 (snoRNP complex protein NOP56)
- SSB2 (Hsp70 family ATPase SSB2)
- NOC4 (ribosome biosynthesis protein NOC4)
- KNS1 (serine/threonine protein kinase KNS1)
- BZZ1 (Bzz1p)
- UTP4 (small subunit rRNA maturation protein UTP4)
- BFR1 (Bfr1p)
- ROK1 (RNA-dependent ATPase ROK1)
- UTP18 (Utp18p)
- BFR2 (rRNA-processing protein BFR2)
- UTP15 (snoRNA-binding rRNA-processing protein UTP15)
- SOF1 (rRNA-processing protein SOF1)
- MAK21 (RNA-binding ribosome biosynthesis protein MAK21)
- FCF2 (Fcf2p)
- UTP22 (rRNA-processing protein UTP22)
- NHP2 (snoRNA-binding protein NHP2)
- DHR2 (RNA helicase)
- UTP5 (Utp5p)
- VAM6 (Vam6p)
- NOP4 (mRNA-binding ribosome biosynthesis protein NOP4)
- MRD1 (RNA-binding ribosome biosynthesis protein MRD1)
- UTP10 (snoRNA-binding rRNA-processing protein UTP10)
- NOP1 (rRNA methyltransferase NOP1)
- MPP10 (rRNA-processing protein MPP10)
- ESF1 (pre-rRNA-processing protein ESF1)
- UTP6 (snoRNA-binding rRNA-processing protein UTP6)
- ENP2 (ribosome biosynthesis protein ENP2)
- RPC82 (DNA-directed RNA polymerase III subunit C82)
- HAS1 (ATP-dependent RNA helicase HAS1)
- NSA1 (ribosome biosynthesis protein NSA1)
- SNU13 (RNA binding protein SNU13)
- UTP7 (Utp7p)
- UTP8 (Utp8p)
- NOP58 (RNA-processing protein NOP58)
- NOP15 (rRNA-binding ribosome biosynthesis protein NOP15)
- NSR1 (Nsr1p)
- UTP9 (Utp9p)
- RRP5 (Rrp5p)
- SBA1 (Hsp90 cochaperone SBA1)
- DIM1 (putative dimethyladenosine transferase)
- DBP2 (DEAD-box ATP-dependent RNA helicase DBP2)
- RRP9 (ribosomal RNA-processing protein RRP9)
- TSR1 (small subunit rRNA maturation protein TSR1)
- RRP7 (Rrp7p)
- CBF5 (pseudouridine synthase CBF5)
- UTP21 (rRNA-processing protein UTP21)
- PWP2 (snoRNA-binding rRNA-processing protein PWP2)
- NOG1 (putative GTPase NOG1)
- RDN18-1 (18S ribosomal RNA)
- ARX1 (putative hydrolase)
- GCN5 (histone acetyltransferase GCN5)
- DHH1 (DExD/H-box ATP-dependent RNA helicase DHH1)
- ENP1 (snoRNA-binding rRNA-processing protein ENP1)
- PRP43 (DEAH-box ATP-dependent RNA helicase PRP43)
- GAR1 (H/ACA snoRNP pseudouridylase subunit GAR1)
- NAN1 (Nan1p)
- NUG1 (RNA-binding GTPase NUG1)
- SBP1 (Sbp1p)
- GCD6 (translation initiation factor eIF2B catalytic subunit epsilon)
- BMS1 (GTPase BMS1)

Set: NOP9
